Transcription factor: ZNF354A (zinc finger protein 354A)
Species: Homo sapiens
Database: ChEA3 tissue library, prostate
Content: genes co-expressed with the factor in samples of this tissue

Co-expressed genes (300):
TRMT10C, RINT1, RARS1, TTC1, ATP23, NANP, ZNF625-ZNF20, RPF1, YTHDF2, TFG, YBX1, TSLIG3A, BNIP1, RIOX2, RP11-423H2.1, FAF2, ZKSCAN4, HSF2, SSB, IMMT, NOP16, ABHD6, OLA1, RIOK2, PPP2CA,
WDR53, FBXO45, CPSF3, VDAC1, NOL11, TIPRL, HPF1, LTV1, CDC23, BRIX1, PSMD12, POLR3F, CCT6A, DDX1, IK, XRCC4, RAB10, UBE2D2, POLR2B, BTF3, MTRES1, C5orf15, COQ2, RPL26L1, NCBP2,
PAICS, THOC7, MRPS9, SERBP1, DPM1, TBCA, C2orf69, HARS2, COPS4, BCAS2, MBLAC2, SUPV3L1, CDC7, ZBED8L, ARV1, ACTR5, GAR1, ZW10, XRCC5, PEX3, NPM1, ZNF391, USP39, POC5, KIFBP,
SMN2, SF3A3, TIMMDC1, FARSB, DCUN1D5, DIMT1, PRELID3B, NDC1, ZMAT2, TAF5, CCDC51, DDX41, GRPEL2, SPDL1, PPP1R8, ZNF425, EIF2S1, GRSF1, TSN, SNRPC, PPAT, PARL, NIFK, WDR75, OPA1,
ZNF879, DDX21, NOC2L, DNAJC11, MRPL35, PINX1, NAA50, MRPL18, CACYBP, PSMD14, PFDN1, KARS1, HAT1, MRPL1, DCK, RP11-77K12.7, B3GALT6, EMC7, ERCC6L, STIP1, CCT8, SF3B6, VANGL1, LIAS, PPID,
MRPS17, PSMD1, TCP1, PRMT5, CSTF2, ISOC1, PSMG1, MRPL37, AC083899.3, GRPEL1, ATIC, CDC123, TEFM, HCCS, AGGF1, COX10, CCT2, MRPL44, EPRS1, NAA20, RAN, E2F3, CCT5, LRRC8D, TARS1,
GBE1, FXR1, SNX2, SPRTN, LNP1, PRELID1, APOO, MTIF2, TOMM34, CAPRIN1, FAM220A, FH, CCT3, RPUSD2, PDCL3, YWHAE, DYNC1LI1, EEF1E1, ARF4, PSMD10, ZBED8, PRDX1, TMX2, JPT1, CHCHD4,
PLAA, RTN4IP1, SRM, SMG8, PFDN2, RAD17, ENOPH1, METTL5, OSBPL11, COPS3, SLBP, THUMPD3, TACO1, NOA1, UBTD2, PSMA4, IPO7, MALSU1, GTPBP4, ORC5, POLR1B, ABITRAM, MRPL22, GTF2E1, ATAD3A,
GFM2, TIMM23, FAM86JP, YAE1, HDAC2, TIMM21, EIF3M, NIF3L1, NHP2, MTNAP1, THOC3, TRMT10A, TOMM70, PSMC2, MRPL58, RRP9, CUL1, LRPPRC, RP11-111K18.1, GNB1, MRPL16, UBLCP1, UBE2V2, TAF9, GNPDA2,
UBA3, ACTL6A, EIF3I, C11orf98, ZBTB9, CSTF1, CPOX, ATP5PB, DHX9, SDHB, TIGD2, ZUP1, MFAP1, OXSM, KRT8P12, SUMO2, PCMT1, FASTKD1, BUD31, HARS1, LARS1, ZSCAN16, PSMA1, PSMD2, CPTP,
MRFAP1, ILF2, ALAS1, CFAP20DC, ZNF184, MKRN2, MON1A, SSBP1, RHOQP1, COMMD2, DDX50, PTTG1, MRM2, LRRC40, NARS1, KATNA1, PDCD5, NDUFAF1, EMC6, NUDT12, MRPL9, KDM1B, BOD1, RUVBL1, MAIP1,
MTERF3, GEMIN5, MRPL47, GTF2E2, PUS3, HSPE1, PGM2, LSM3, OCIAD1, YWHAG, CAPZA1, ESPNP, ADK, COQ3, ZCCHC10, HSPA4, RAB5IF, CKAP5, YWHAB, NOP2, RFC4, DPY30, MIX23, MED7, HNRNPF
